# Acer1

Organism: Mus musculus
Source: miEAA, miRTarBase mature

microRNAs (18):
mmu-miR-1199-5p, mmu-miR-5135, mmu-miR-3082-5p, mmu-miR-133b-3p, mmu-miR-10b-5p, mmu-miR-495-3p, mmu-miR-133a-3p, mmu-miR-804, mmu-miR-1195, mmu-miR-298-5p, mmu-miR-665-3p, mmu-miR-1192, mmu-miR-9-5p, mmu-miR-10a-5p, mmu-miR-706, mmu-miR-3089-5p, mmu-miR-339-5p, mmu-miR-709
